Relations of Homo sapiens RNMT in curated interaction databases, through Pathway Commons

RNMT interacts with ACE2 (BioGRID) [PMID 37499664]; AGO2 (BioGRID) [PMID 35831314]; APP (BioGRID) [PMID 35831314]; APPL1 (BioGRID) [PMID 35831314]; AR (BioGRID) [PMID 33640491]; ARHGAP1 (BioGRID) [PMID 35831314]; BRCA1 (BioGRID) [PMID 26831064]; BRD4 (BioGRID) [PMID 32416067]; CAND1 (IntAct/BioGRID) [PMID 21145461]; CCT2 (BioGRID) [PMID 35831314]; CCT7 (BioGRID) [PMID 35831314]; CELF1 (BioGRID) [PMID 29395067]; CLINT1 (BioGRID) [PMID 35831314]; COG2 (BioGRID) [PMID 35831314]; COPS5 (IntAct/BioGRID) [PMID 21145461]; CUL1 (IntAct/BioGRID) [PMID 21145461]; CUL2 (IntAct/BioGRID) [PMID 21145461]; CUL3 (IntAct/BioGRID) [PMID 21145461]; CUL5 (IntAct/BioGRID) [PMID 21145461]; DCUN1D1 (IntAct/BioGRID) [PMID 21145461]; DDR1 (BioGRID) [PMID 35831314]; DLD (BioGRID) [PMID 35831314]; DPYSL2 (BioGRID) [PMID 35831314]; EIF4E (BioGRID) [PMID 35831314]; EIF4E2 (BioGRID) [PMID 35831314].
RNMT interacts with ENG (IntAct/BioGRID) [PMID 31540324]; EPPK1 (BioGRID) [PMID 35831314]; EPRS1 (BioGRID) [PMID 35831314]; EPS15L1 (BioGRID) [PMID 35831314]; ERBB3 (BioGRID) [PMID 35831314]; GABARAP (IntAct) [PMID 20562859]; GMCL1 (IntAct/BioGRID) [PMID 32296183]; HECW2 (BioGRID) [PMID 24163370]; HEXA (BioGRID) [PMID 35831314]; HEXB (BioGRID) [PMID 35831314]; HNRNPH3 (BioGRID) [PMID 35831314]; HSP90AB4P (IntAct/BioGRID) [PMID 28514442, 33961781]; HSPA8 (BioGRID) [PMID 32687490]; ITGB1 (BioGRID) [PMID 35831314]; ITGB4 (BioGRID) [PMID 35831314]; JUN (IntAct) [PMID 25609649]; KIF23 (BioGRID) [PMID 26344197]; KPNA1 (IntAct/BioGRID) [PMID 26496610, 28514442, 33961781, 35271311]; KPNA2 (IntAct/BioGRID/HPRD) [PMID 11114884, 32296183, 35271311]; KPNA4 (BioGRID) [PMID 35271311]; KPNA5 (IntAct/BioGRID) [PMID 28514442, 33961781]; KPNA6 (IntAct/BioGRID) [PMID 28514442, 32296183, 33961781, 35271311]; KPNB1 (BioGRID) [PMID 35271311]; LATS1 (BioGRID) [PMID 35941108]; LONP1 (BioGRID) [PMID 35831314].
RNMT interacts with MAPT (IntAct) [PMID 35063084]; MAT2B (BioGRID) [PMID 35831314]; MCM2 (BioGRID) [PMID 25963833]; MDC1 (IntAct/BioGRID) [PMID 29656893]; MYC (BioGRID) [PMID 35013218, 36424410]; MYCN (BioGRID) [PMID 35013218]; NCBP1 (BioGRID) [PMID 35831314]; NCBP2 (BioGRID) [PMID 35831314]; NFATC2IP (BioGRID) [PMID 26344197]; NFIC (BioGRID) [PMID 35831314]; NR4A1 (BioGRID) [PMID 33087562]; NT5DC3 (BioGRID) [PMID 35831314]; NTRK1 (BioGRID) [PMID 25921289]; PLEKHA3 (IntAct/BioGRID) [PMID 32296183]; PLEKHA4 (BioGRID) [PMID 31091453]; POLR2A (HPRD) [PMID 9705270]; PRKN (BioGRID) [PMID 35256949]; PRMT1 (BioGRID) [PMID 34728620]; RAMAC (IntAct/BioGRID) [PMID 28514442, 30021884, 32296183, 33961781]; RECQL4 (BioGRID) [PMID 29229926]; RIPK1 (BioGRID) [PMID 35831314]; RNGTT (BioGRID/HPRD) [PMID 9705270]; RPRD1B (BioGRID) [PMID 35831314]; RXRA (BioGRID) [PMID 35831314]; SMAD3 (BioGRID) [PMID 35831314].
RNMT interacts with SNCA (BioGRID) [PMID 36634849]; SRM (BioGRID) [PMID 35831314]; TIPARP (BioGRID) [PMID 35439318]; TP53BP1 (IntAct/BioGRID) [PMID 29656893]; TRADD (BioGRID) [PMID 35831314]; TRIM67 (BioGRID) [PMID 36215168]; TRPC4AP (IntAct/BioGRID) [PMID 28514442, 33961781]; VCP (BioGRID) [PMID 29599191]; ZRANB1 (BioGRID) [PMID 35944360].